CUX2 (cut like homeobox 2)
Homo sapiens, ChEA3 tissue library, urinary

Content: genes co-expressed with the factor in samples of this tissue

Co-expressed genes (300):
HOXD10, HOXD11, KIF26B, TSC2, SAMD11, ROR2, DISP3, CACHD1, ADGRL1, BAHCC1, PTK7, UNC5C, CDH20, ZNF423, FBN3, AUTS2, COL26A1, FGD1, BRSK1, ZNF516, COL2A1, PLCG1, DACH2, SPSB4, B4GALNT4,
SMO, PLEKHG2, CNTFR, EVL, SLIT1, FAM171A2, EFNB3, AKAP8L, KDM2B, NR2F1, NFATC4, IGF2BP2, MEX3A, TTC28, TGIF2, ARHGAP33, UNK, LRRC4B, GPR173, RTL5, MAGED4B, NCAM1, NEO1, SYNGAP1, SSBP3,
WASF3, GABBR1, SHC2, HOXC4, PLPPR3, PIANP, TEAD2, PTOV1, EMILIN3, TENM4, KNDC1, ADAMTS10, HOXC5, SDK2, C20orf96, VSTM2L, HOXC6, RCOR2, TRIL, KCNN1, CDH24, HOXA5, RRP7BP, DPYSL4, LMX1B,
EYA1, WT1, SPTB, TSPOAP1, COL9A1, SMARCD1, ROBO2, SHD, UNC5B, SIX5, CCDC74B, SOX12, ST8SIA2, HOXD9, ITGA8, GOLGA2P7, MACROH2A2, PLEKHG4B, UNCX, KANK4, GIGYF1, SHISA8, MEX3B, BCL7A, PCBP4,
SMARCD3, EFS, AMPH, ZMYM3, PKDCC, ECEL1, SIX2, COL13A1, MMP23B, MAML1, DLG4, MDK, KCNH2, ADAMTS13, WDR86, PCDHGC3, EBF4, COL11A2, ACIN1, CBX2, DENND5B, SOBP, DACH1, MFAP2, LRP4,
ZNF618, TBKBP1, BMPER, DNMT3A, TNFRSF25, PAX2, GAS1, PABPN1, ILF3, IFT140, LYPD1, AC009336.19, CROCC, NR2F2, ANKRD11, RP11-1212A22.4, CCDC154, C2CD4C, IP6K2, PHF21B, COL9A2, ZCCHC3, KLHL14, CHRNA7, SCNN1D,
IL11RA, REC8, CSNK1E, SBK1, MARCKSL1, MEIS1, PIP4K2B, PLEKHG5, PBX2, ADAMTS7, HNRNPA0, EMID1, DMRT3, ATXN7L2, SRRT, DGKK, ZNF300, ADGRG2, SRF, MTA1, ANO8, DCHS1, MATCAP1, MIB2, NNAT,
BCL9, BRD3, BTNL2, HOXD4, SEPTIN6, MZT1P2, RBFOX2, NPIPA1, COPG2, H1-10, NLGN2, ATAT1, SMARCA4, FREM1, TRPM5, HMCN1, H2BW2, CCN4, DVL2, RBM10, CRTC1, PKD1, NREP, GLI2, USP42,
MSI1, FOXC2, PMFBP1, ULK1, HOXB5, FAM193B, MEIS2, CACNB1, ANKRD13B, ABCC8, ZNF362, RNF144A, IGDCC3, BOC, NAALAD2, COL25A1, BRD8, STMN1, TMEM100, RNF175, TCF7L1, CPXM1, ZBTB5, PLAG1, AC138969.4,
DCC, STOX2, ARGLU1, NAB2, CCAR2, CCDC88C, PRRT2, VANGL2, DPP10, MPPED1, TCF3, CRIPTOP7, TRIM45, LUC7L3, DBN1, DYRK1B, MEX3C, SOX8, GPC3, CRACD, CECR2, SSPOP, PPP1R14C, NASP, FGF17,
SNRNP70, COLGALT2, RP11-524C21.1, PCDH15, TLE4, MYO15B, GTF2IRD1, CEP164, ALDH1A2, RP11-382F24.1, SEPTIN5, EFNB1, TTC24, PPP2R3B, PCDHB15, RNF44, HOXB6, SF1, AGER, SMAD9, HOXC8, EHMT2, ADGRA2, KIF7, NWD2,
ATN1, MEOX1, SSBP4, HOXC9, MSL1, ARK2C, PRDM11, RET, CLASRP, JPH4, MYH10, NYNRIN, CITED1, ZBTB12, CASKIN1, OBP2A, C1QTNF4, HOXA3, SEMA6C, CNTROB, ZSCAN1, PCED1A, CACNA1G, RBBP6, HNRNPDL
